# abnormal joint morphology

Organism: Mus musculus (genes given as human orthologs)
Source: Harmonizome dataset MPO Gene-Phenotype Associations
Set type: phenotype
Association: gene-phenotype associations from phenotyping studies of knockout mice
Measurement: association by various assays depending on phenotype

An abnormal structure or form of the joints, i.e., one or more of the articulations where two bones join. (Human Phenotype Ontology, HP_0001367)

Genes (188):
SLC25A21, NSUN2, SYVN1, CACNA1S, DMRT2, ARPC2, GDF5, COL1A2, COL11A1, CPAP, BPNT2, XBP1, NOG, LMNB1, PLAT, HOXD10, PHC2, RARB, LMNA, SMAD3, HYDIN, BMP7, ZEB1, COMP, SH3PXD2B,
GNAI3, FKBP8, PAX1, AXIN1, MN1, HOXD13, HOXB3, PHF20, IDUA, DLL3, AXIN2, DNASE1L2, TCF4, TACC3, KAT6B, RPL38, ANKRD13A, SLC26A2, ENPP1, LFNG, ZAP70, HS2ST1, FGA, SOX11, SULF2,
G6PC1, MESP2, BMAL1, AMER1, TSHZ1, KMT2A, GTF2IRD1, TRAM2, SMARCAD1, PDS5A, RARA, NFIX, ANTXR1, BMPR1B, VANGL2, SIX1, FGFR2, WNT9A, COL2A1, RHOBTB3, DHRS3, ATR, CTSK, SEMA3A, RTF1,
MYSM1, GLI2, SELENON, HOXD12, ASXL1, SP3, ZMPSTE24, NDC1, SHH, HOXD1, MSX1, CHKB, SSBP2, FBN2, FGF9, PPP5C, FGF18, HOXD9, UNCX, ARID4A, ARL6, HYAL2, LTBP3, MMP2, IFT88,
LRP6, SCMH1, IHH, KDM4B, BAG3, SHARPIN, RAI1, TBX1, VEGFA, CASP3, MAPKAPK2, DLX5, RUNX2, SMOC1, PTCH1, ANO6, SLX4, DSCC1, CLU, SHOX2, PLXND1, ERRFI1, RPS7, CDX1, ANXA1,
TBX6, SUMF1, DNM3OS, MYF5, PHEX, MBTD1, ROR2, BMPER, ACVR1, MEOX1, LMO4, TBXT, EYA1, GLI3, MSGN1, HES7, BMP4, HSPG2, PRRX1, THRA, CHUK, EHD1, COL1A1, PHC1, IDS,
FREM1, RPS6KA3, FLNB, C1RL, GSC, MMP14, RARG, OSR2, WNT5A, SOCS7, PSEN1, GDF6, FAS, MYCN, PRG4, CREBBP, MMP9, FGF3, LRIG1, CREB3L1, ANKRD11, RPL24, FGFR3, KCTD10, NRARP,
NOTO, ITGB1BP1, KAT14, ZIC2, ANKH, SUCO, MLLT3, PRKRA, IL6ST, RLBP1, NACC1, DEAF1, HOXD3

Link: http://www.informatics.jax.org/searches/Phat.cgi?id=MP:0002932
